GO0009629 response to gravity
Homo sapiens, miEAA, miRWalk GO mature

microRNAs (14):
hsa-let-7b-5p hsa-miR-10a-5p hsa-miR-124-3p hsa-miR-135b-5p hsa-miR-146a-5p hsa-miR-1914-3p hsa-miR-192-5p hsa-miR-204-5p hsa-miR-26b-5p hsa-miR-29a-3p hsa-miR-29c-3p hsa-miR-34a-5p hsa-miR-744-3p hsa-miR-92a-3p
